Transcription factor: ZSCAN10 (zinc finger and SCAN domain containing 10)
Species: Homo sapiens
Database: ChEA3 tissue library, urinary
Content: genes co-expressed with the factor in samples of this tissue

Co-expressed genes (300):
VRTN, POU5F1, SLC7A3, CACNG7, GUCA1A, DPPA5, CRIPTO, ZFP42, OPTC, CNMD, CYP2A13, DNMT3B, C1orf94, NANOGP8, HES3, USP44, PHC1, TRIM71, C13orf42, L1TD1, RP11-277E18.2, UCMA, FAM131B, TERF1, NLGN4X,
RP11-640N20.6, CCDC63, CPNE9, LIN28A, AASS, NR6A1, CRABP1, FGFBP3, SOX2, DPPA4, GABRA5, POLR3G, PMEL, LRAT, RIT2, C19orf84, IGSF1, GABRB3, NKAIN1, PLA2G3, RP5-1155K23.4, RND2, FOXH1, TUNAR, CFAP95,
SYNDIG1L, RPL39L, CRYBA4, LRRN1, HCN4, HAPLN4, CRYGEP, ANOS1, GET1P1, SALL2, SEPHS1, GRPR, PTPRZ1, CTD-2537I9.19, LHFPL1, TMEM151B, RP11-359E7.3, GPC4, TMEM132B, CHGA, GPR176, HLA-DPA3, PCYT1B, LRRK1, PRDM14,
GRID2, OTX2, FEZF1, SYT6, GPR139, GYG2, CUZD1, VASH2, CAMKV, HSP90AB1, UGP2, CENPVL1, RP11-141O19.1, APELA, CTD-2561J22.3, C5orf47, NAP1L3, RP11-547M24.1, VN1R46P, DPPA3, GH2, RP11-114H24.2, GARIN1B, GLT1D1, NLN,
MTA3, AP1S2, ADD2, PABPC1L2B, BNIP3P9, FOXA3, M1AP, OR52A1, CYP2S1, KRTAP13-4, RP11-320A16.1, ATP1A2, PTPN5, PKIB, RP11-350D17.3, ABHD12B, SLC2A3, HNRNPA1, PROKR1, HTR1A, HHLA1, STK26, PDZD4, PPM1J, MEGF10,
CALN1, EIF4E1B, TAFA4, ECEL1P2, ECEL1P1, ACTN3, RP11-168P6.2, MSANTD3-TMEFF1, SINHCAF, CCKBR, RP11-486M3.3, DAZL, PYDC1, ZIC3, PLAAT5, GPM6B, UNC5D, GLS2, TESMIN, GPR19, RBPMS2, PAICSP7, RP11-240B13.2, CCDC172, CTPS2,
TEX13B, RIMS3, AKAP14, IGSF21, PDYN, CATSPER4, ANO10, IGLON5, RAB39B, INPP5F, FKBP1B, OR7E5P, JPH4, MOB4, LCK, VAT1L, OR52N2, TENT5B, ZDHHC22, RNASEH1P1, GTF2E1, LRRC37A12P, TMEM121B, SALL4, KIF5A,
B3GNT7, IDO1, PHC1P1, IGF2BP3, DPPA2, SNRPN, RLN3, HSPE1-MOB4, SPATA31A6, CLDN6, CYP26A1, HTR3A, RP11-478C6.5, CA14, DPYSL3, CENPH, OLFM2, PSIP1, RMI2, SEPTIN3, TNFSF11, CCNB1IP1, CCNG1, TNFRSF8, GCNT2,
CRYGB, CHEK2, ZNF649, NDUFAF7, TMEM132D, SCGB3A2, CDX4, GDPD2, NELL2, RP11-575M4.1, CHRNA9, NANOGP2, LRIG1, KLHL7, RP11-359H3.1, RP11-554D14.2, SOX3, ETV3L, EIF2AK4, TSGA10IP, ZNF589, PROKR2, EQTN, SLC25A3P1, GFPT2,
GFY, SLC27A6, MYOZ3, NAP1L2, RAB3C, CDCA7L, PLP1, CEBPZ, PRB3, MSX2P1, CTSV, CRYBB1, SELENOV, SYN3, SLC16A1, FXYD7, RPL7P20, RP11-78F17.3, NKX1-2, PPIAP14, FNDC7, TPTE2P4, AC072052.7, NFE2L3, MSH2,
FAM209B, ZC4H2, LCN9, PAK1, CCDC92B, PPP1CC, CD24, CST11, BUB1B, GRIA4, NPIPA2, RCOR2, CA11, C2orf78, MFGE8, SCG3, ZMAT4, CNTNAP2, SFRP1, FAM90A28P, NUDT10, NUDCD1, AZGP1P2, CTD-2207O23.12, FZD7,
AGPAT5, CTD-2195M15.1, ZNF738, TDRP, ZIC2, CRIPTO3, GLT6D1, GJA1, SCN4A, MAGEB3, MEIOB, RRAS2, NCAN, MAGEB17, CACNG5, RAD1P2, NME8, CNKSR2, TRIM36, SCG5, RP11-81H14.4, PAPSS1, MOB3B, HAPLN3, RP11-284L19.1
